Transcription factor: POU5F1 (POU class 5 homeobox 1)
Species: Homo sapiens
Database: ChEA3 tissue library, colon
Content: genes co-expressed with the factor in samples of this tissue

Co-expressed genes (300):
DAPK2, LPIN3, SPIRE2, CATSPER2, ACOT11, GTF2IRD2, TRPV1, DISP2, CYP3A5, CAPS, HYPK, CEACAM19, SH2D3A, DNAAF1, C3orf62, HEMK1, TNNT2, GIPR, AACS, MPV17L, MRNIP, ZNF554, ZNF44, KCNK6, CLEC18A,
MLANA, CLK3, COQ6, MOGAT3, CYP3A43, SCAND2P, CLN3, RPS6KA5, ZNF506, NADSYN1, PEX26, ZNF26, PDE6A, ANKS3, CYP1A2, RP11-307A17.2, ZNF766, ZNF726, SLC25A16, MYCBPAP, P2RX5-TAX1BP3, TRMT9B, PRDM7, CNKSR3, GABPB2,
AC111200.2, ELMOD3, FAM153CP, NANOG, SLC35E3, TERB1, HOGA1, ZNF793, CTC-539A10.7, GOLGA6L22, AP006285.1, AP006285.2, SPMIP5, RNF207, SAG, SIRT5, TSPAN10, ZNF774, SZT2, HTN3, C15orf40, TMEM120B, PXMP4, FLG2, WDR97,
CFAP74, C2orf81, TRIM73, SSTR2, IGHVII-30-43, CCDC125, UVSSA, ZNF500, NPFFR1, ZNF383, TMEM192, SLC36A2, HERC4, LTO1, YIPF4, MTO1, WDR31, RP11-231P20.2, ZBTB8A, SLC26A8, RP11-586D19.1, HNRNPA1P54, ZBTB8B, TMEM116, CTD-2521M24.4,
RPP14, AC110926.4, RP11-124D2.7, CA5A, SNRNP35, CHST6, DNAH7, CES4A, GPR82, GFOD2, CRX, ZNF665, RP11-77H9.1, CEACAM22P, LPO, ZNF8, C2orf92, SLC4A5, ATXN3, HAP1, KIAA2012, CYP4F8, ZNF382, ZNF527, ZNF788P,
FAM228B, RP11-570L14.1, PCDHGA8, ZNF440, MAP3K13, ZNF713, PGBD4, CFAP97D1, ZNF431, TRIM41, MYLK3, ZNF347, HELB, DMAC2L, AS3MT, KCNB1, ZNF224, METTL21A, ANKLE2, KCNC4, ADGRD2, HMGB1P39, SVOP, MAS1, ZNF765,
ZNF101, KIF6, TLCD2, OLA1P3, ZNF419, C5AR2, INPP5B, YWHAQP5, ZNF562, CATSPERG, ZNF850, TCF23, KIAA1328, CSPG4P12, PRSS27, WDR59, NRDE2, ADAMTSL3, FRRS1L, ATP6V0A2, PKD1L2, FAM221A, CA6, RNF222, SLC25A45,
IRGQ, SLC19A4P, FRK, WHAMM, WDPCP, GOLGA2P5, ZNF445, WDR73, OR7D2, LRIG2, OPA3, TMEM212, ZFP14, MED18, EGFL8, ZNF99, RP11-10O17.1, KYNU, RIPPLY3, CCDC24, LIN28A, CCDC122, TEN1-CDK3, GPR157, TRIM72,
AC074019.2, MCF2L2, CYB5R5, SYT5, CREG2, UNC80, ZNF891, KIR3DX1, NME7, FAM186A, ASB3, DAND5, PRND, NOX5, VPS53, PCDHGA6, ZNF90, CCL16, GALR1, ZSCAN30, WTIP, IAPP, CFAP251, KCNA7, NPHP3,
GK5, TMEM78, LRCH3, DMC1, ZNF426, MAB21L3, AL023806.1, MSH5, CTC-281F24.3, AL354828.1, FBXL20, TRUB2, SCART1, HINFP, ZNF844, LRRC57, FBXW10, AC005176.2, SHISA9, C8orf34, RP11-169L17.3, SLC13A5, TRIM56, LYRM4, VWA5B1,
TYW5, PGPEP1, AGO3, NIFKP4, CBFA2T2, CLN5, CACNA1A, RP5-961K14.2, TMEM45A, PLEKHD1, RP4-701O16.5, CACNG8, NEDD4, RBM22P2, GOLGA8R, HAMP, LRMDA, CDH18, RP11-624J6.2, AKR1B15, CCDC30, EFCAB12, HTN1, E2F3P2, RILPL1,
STK33, PDP2, SYNPO2L, ZNF814, STRC, LDHAL6CP, CA5B, ZNF674, MORN3, SLC27A5, FAM227A, ALS2CL, PCSK7, PSMD9, INTU, ZNF385C, AL049794.1, KCTD19, TMEM105, CFAP107, AC009060.1, RP11-74M13.4, KLRD1, COQ4, USP8
